Organism: Homo sapiens
Source: Harmonizome dataset GO Biological Process Annotations 2025
Set type: biological process
Association: gene-biological process associations from curated gene annotations
Measurement: association by literature curation

Genes (28):
NME1 NGF CEBPG POU4F1 SKI TXN2 HMGB1 RB1 TRIM6-TRIM34 GATA3 TWIST1 SIRT2 H1-0 PYHIN1 HAND2 FOXC1 TRAF6 EGF SUMO4 PLAUR POU4F2 EDF1 LOC102724023 PINX1 NIBAN2
MMP9 IGF1 NEUROD1

Gene list: positive regulation of DNA binding
Any process that increases the frequency, rate or extent of DNA binding. DNA binding is any process in which a gene product interacts selectively with DNA (deoxyribonucleic acid). (Gene Ontology, GO_0043388)
Link: http://amigo.geneontology.org/amigo/term/GO:0043388
